Gene set: ampk
Species: Homo sapiens
Database: Harmonizome dataset GeneRIF Biological Term Annotations
Set type: biological term
Association: gene-biological term associations from literature-supported statements describing functions of genes
Measurement: association by literature curation

Genes (193):
ABCG1 ABL2 ACACA ACACB ACLY ADIPOQ ADIPOR1 ADIPOR2 AGL AK1 AKT1 AKT2 ALDH2 AMPD1 AMPD2 AMPD3 APPL1 ATF1 ATM AURKA BAX BDNF BIRC5 BMP2 BNIP3
BNIP3L BRAF BRSK1 BRSK2 CAB39 CAMKK2 CDH1 CDKN1B CEBPB CFLAR CFTR CRBN CRTC2 CSK CTBP1 CYP19A1 CYP2B6 DCLRE1C DCN DCT DDIT4 DDT DVL3 EEF2K EIF2AK4
EIF4EBP1 ELAVL1 EP300 EPCAM EPM2A F2 FAS FASLG FLCN FNIP1 FNIP2 FOXM1 FOXO1 FOXO3 FSCN1 GAPDH GBF1 GFPT1 GHRL GLI1 GRB2 GSK3B HDAC5 HDL3 HIF1A
HMOX1 HSF1 ID2 IGF1 IL18 IL2 INSR IRS1 ITLN1 JAK2 JUN KCNA5 KCNE1 KCNJ2 KCNQ1 KPNA2 KSR1 LEP LIPE MAGEA3 MAGEA6 MAP3K7 MAPK1 MAPK14 MAPK3
MAPK8 MAPT MCL1 MEF2A MIF MIR451A MITF MMP3 MTDH MTOR MUC5B MYC MYL2 NFATC1 NHLRC1 NME1 NOS1 NOS3 NPPA NR3C1 NR4A1 NT5C1A NUAK1 NUAK2 OGT
ORAI1 PCK2 PGR PIK3CA PIN1 PLK1 PNPLA2 PPARG PPARGC1A PPARGC1B PPP1R3C PPP2CA PRKAA1 PRKAA2 PRKAB1 PRKAB2 PRKAG1 PRKAG2 PRKAG3 PRKCD PRKCE PRKCQ PRKCZ PTEN PTGS2
RAG1 RELA RETN RHEB RNF115 RPTOR SELENOP SESN2 SHH SIRT1 SIRT4 SLC25A5 SLC2A4 SLC5A1 SLC9A1 SLC9A5 SMAD3 SNAP25 SNCA SOCS3 SQSTM1 STAT3 STING1 STK11 STRADA
SYK TAB1 TBC1D4 TBXA2R TGFB1 TNFSF10 TNNI3 TP53 TRAF3IP2 TRIP6 TRPC1 TRPC6 TSC1 TSC2 ULK1 VEGFA YAP1 ZNF692
